microRNA set: Chromosome 8
Species: Mus musculus
Database: miEAA, miRBase Chromosomes precursor

microRNAs (55):
mmu-mir-7067, mmu-mir-27a, mmu-mir-24-2, mmu-mir-7240, mmu-mir-8111, mmu-mir-9768, mmu-mir-6396, mmu-mir-7687, mmu-mir-28b, mmu-mir-23a, mmu-mir-7072, mmu-mir-1903, mmu-mir-7076, mmu-mir-328, mmu-mir-181c, mmu-mir-7074, mmu-mir-7075, mmu-mir-7066, mmu-mir-7077, mmu-mir-140, mmu-mir-8110, mmu-mir-8108, mmu-mir-710, mmu-mir-6395, mmu-mir-1967,
mmu-mir-3074-2, mmu-mir-486a, mmu-mir-7666, mmu-mir-7079, mmu-mir-7237, mmu-mir-1968, mmu-mir-7071, mmu-mir-7065, mmu-mir-7654, mmu-mir-7073, mmu-mir-3106, mmu-mir-7078, mmu-mir-1199, mmu-mir-7070, mmu-mir-486b, mmu-mir-383, mmu-mir-709, mmu-mir-138-2, mmu-mir-3108, mmu-mir-3473d, mmu-mir-1966, mmu-mir-7069, mmu-mir-6769b, mmu-mir-1668, mmu-mir-8109,
mmu-mir-7080, mmu-mir-181d, mmu-mir-7068, mmu-mir-1969, mmu-mir-21c
